Drug targets in DrugBank (Homo sapiens), drug, status and target genes

Clorotepine (experimental): ADRA1A, HTR2C, DRD2, ADRA1D, ADRA1B, HTR6, HRH1
DL-Methylephedrine (approved): ADRA1A, ADRA2A, ADRB1
Dapiprazole (approved): ADRA1A, DRD2, ADRA1D, ADRA1B
Dihydroergocornine (approved): ADRA1A, HTR1A, ADRB1
Dihydroergocristine (approved, experimental): ADRA1A, HTR1A, DRD1, ADRA2C, ADRB1
Dipivefrin (approved): ADRA1A, ADRA2A, ACHE, BCHE, ADRB1, ADRB2
Dobutamine (approved): ADRA1A, ESR1, ADRB1, ADRB2
Doxazosin (approved): ADRA1A, KCNH2, ADRA1D, ADRA1B
Droperidol (approved): ADRA1A, DRD2
Droxidopa (approved): ADRA1A, ADRA2A, ADRB3, PAH, ADRA1D, ADRA2C, ADRA1B, ADRA2B, ADRB1, ADRB2
Epicept NP-1 (status not stated): ADRA1A, HTR2C, ADRA2A, HTR2B, OPRM1, OPRL1, ADRA1D, HTR2A, ADRA2C, ADRA1B, ADRA2B, HRH1
Epinastine (approved): ADRA1A, ADRA2A, HTR7, HRH2, HTR2A, HRH1
Epinephrine (approved): ADRA1A, TNF, ADRA2A, ADRA1D, ADRA1B, ADRA2B, ADRB1, ADRB2
Ergoloid mesylate (approved): ADRA1A, HTR1A, DRD1, ADRB1
Ergometrine (approved): ADRA1A, DRD2
Etoperidone (withdrawn): ADRA1A, HTR2C, ADRA2A, DRD2, HTR2A, CHRM1
Fenoldopam (approved): ADRA1A, ADRA2A, ADRA1D, DRD1, ADRA2C, DRD5, ADRA1B, ADRA2B
Fluanisone (experimental): ADRA1A, DRD2, ADRA1D, HTR2A, ADRA1B
Flupentixol (approved, withdrawn): ADRA1A, HTR2C, DRD3, DRD2, HTR2A, DRD4, DRD1, CHRM1
Indigotindisulfonic acid (approved): ADRA1A
Indoramin (approved, withdrawn): ADRA1A, ADRA1D, ADRA2C, ADRA2B
Isometheptene (approved): ADRA1A, SLC18A2
Labetalol (approved): ADRA1A, ADRB1, ADRB2
Levonordefrin (approved): ADRA1A, ADRA2A, ADRA1D, ADRA1B
Lofexidine (approved): ADRA1A, HTR2C, ADRA2A, HTR1A, HTR7, HTR1D
Lorpiprazole (approved): ADRA1A, HTR2C, ADRA2A, HTR2A, SLC6A4, HRH1
Medetomidine (experimental): ADRA1A, ADRA2A, ADRA1D, ADRA2C, ADRA1B, ADRA2B
Mephentermine (approved): ADRA1A, DRD2, ADRB1
Metaraminol (approved): ADRA1A, DRD2
Methoxamine (approved): ADRA1A, ADRA1D, ADRA1B
Midodrine (approved): ADRA1A, ADRA1D, ADRA1B
Mirtazapine (approved): ADRA1A, HTR2C, ADRA2A, HTR2A, OPRK1, HRH1
Moxisylyte (approved): ADRA1A, ADRA1D
Naftopidil (status not stated): ADRA1A
Naphazoline (approved): ADRA1A, ADRA2A, DRD2
Nicergoline (approved): ADRA1A
Niguldipine (experimental): ADRA1A
Norepinephrine (approved): ADRA1A, ADRA2A, ADRB3, PAH, ADRA1D, ADRA2C, SLC18A1, ADRA1B, SLC18A2, ADRA2B, ADRB1, ADRB2
Ocaperidone (status not stated): ADRA1A, HTR2C, ADRA2A, HTR2B, DRD2, ADRA1D, HTR2A, ADRA2C, ADRA1B, ADRA2B, HRH1
Oxymetazoline (approved): ADRA1A, ADRA2A, HTR1A, HTR1B, ADRA1D, ADRA2C, ADRA1B, HTR1D, ADRA2B
